Organism: Homo sapiens
Source: Harmonizome dataset GO Cellular Component Annotations 2025
Set type: cellular component
Association: gene-cellular component associations from curated gene annotations
Measurement: association by literature curation

Genes (9):
ATP1A4, C1orf115, CFAP96, DYNLL2, IFTAP, PEX6, PHYH, TULP3, USH1G

Gene list: 9+0 non-motile cilium
Link: http://amigo.geneontology.org/amigo/term/GO:0097731
